Organism: Homo sapiens
Source: Enrichr library DisGeNET
Set type: genes associated with a disease
Resource: https://www.disgenet.org

Genes (44):
- ANOS1 (anosmin 1)
- BRD2 (bromodomain containing 2)
- CREBBP (CREB binding lysine acetyltransferase)
- CSHL1 (chorionic somatomammotropin hormone like 1)
- EIF4E (eukaryotic translation initiation factor 4E)
- FGF8 (fibroblast growth factor 8)
- FGFR1 (fibroblast growth factor receptor 1)
- GH1 (growth hormone 1)
- GHRH (growth hormone releasing hormone)
- GLI2 (GLI family zinc finger 2)
- GLI3 (GLI family zinc finger 3)
- GNRH1 (gonadotropin releasing hormone 1)
- GNRHR (gonadotropin releasing hormone receptor)
- HESX1 (HESX homeobox 1)
- HHIP (hedgehog interacting protein)
- IGF1 (insulin like growth factor 1)
- KATNIP (katanin interacting protein)
- KISS1 (KiSS-1 metastasis suppressor)
- KISS1R (KISS1 receptor)
- KMT2B (lysine methyltransferase 2B)
- KMT2D (lysine methyltransferase 2D)
- LBX1 (ladybird homeobox 1)
- LHX3 (LIM homeobox 3)
- LHX4 (LIM homeobox 4)
- NR5A1 (nuclear receptor subfamily 5 group A member 1)
- OPN1LW (opsin 1, long wave sensitive)
- OTX2 (orthodenticle homeobox 2)
- PAG1 (phosphoprotein membrane anchor with glycosphingolipid microdomains 1)
- PCBP4 (poly(rC) binding protein 4)
- POMC (proopiomelanocortin)
- POU1F1 (POU class 1 homeobox 1)
- PRL (prolactin)
- PROK2 (prokineticin 2)
- PROKR2 (prokineticin receptor 2)
- PROP1 (PROP paired-like homeobox 1)
- PTCH1 (patched 1)
- RBM28 (RNA binding motif protein 28)
- SHH (sonic hedgehog signaling molecule)
- SIX3 (SIX homeobox 3)
- SLC20A1 (solute carrier family 20 member 1)
- SMPD3 (sphingomyelin phosphodiesterase 3)
- SOX3 (SRY-box transcription factor 3)
- TACR3 (tachykinin receptor 3)
- WDR11 (WD repeat domain 11)

Gene list: Panhypopituitarism
